# EXOSC6

Organism: Homo sapiens
Source: miEAA, miRTarBase mature

microRNAs (30):
- hsa-miR-129-5p
- hsa-miR-3163
- hsa-miR-340-3p
- hsa-miR-3675-3p
- hsa-miR-374c-3p
- hsa-miR-3929
- hsa-miR-4266
- hsa-miR-4478
- hsa-miR-4649-3p
- hsa-miR-4684-5p
- hsa-miR-4717-3p
- hsa-miR-4738-3p
- hsa-miR-4768-3p
- hsa-miR-4779
- hsa-miR-485-5p
- hsa-miR-548as-3p
- hsa-miR-548c-3p
- hsa-miR-5690
- hsa-miR-5692a
- hsa-miR-599
- hsa-miR-652-5p
- hsa-miR-665
- hsa-miR-6771-3p
- hsa-miR-6823-5p
- hsa-miR-6827-3p
- hsa-miR-6884-5p
- hsa-miR-7160-5p
- hsa-miR-889-3p
- hsa-miR-92a-3p
- hsa-miR-942-3p
